Santos Syndrome
Homo sapiens, Rat Genome Database disease ontology annotations

Identifier: DOID:9007832
Synonyms: Fibular Agenesis-Hypoplasia, Oligodactylous Clubfeet, and Anonychia-Nail Hypoplasia Syndrome
Parent terms: is a bone development disease; is a polydactyly; is a clubfoot; is a syndrome; is a Malformed Nails
Evidence codes: IAGP association of genotype and phenotype

Genes annotated directly (1):
- WNT7A (Wnt family member 7A): IAGP from ClinVar; IAGP from OMIM
